Set: parolfactory gyri, left
Species: Homo sapiens
Database: Harmonizome dataset Allen Brain Atlas Adult Human Brain Tissue Gene Expression Profiles
Set type: tissue
Association: gene-tissue associations by differential expression of gene across tissues
Measurement: gene expression by microarray

High expression (399):
POLE4 KRT1 SCARA5 DNAL4 SUMO1P1 GNB4 CCN4 GPR160 ACTG1 VTI1B TUBB2A HBE1 LOC100288911 ARL10 BRMS1L C22orf39 PGA3 TMEM233 DDB1 IL34 COMMD9 IQCF3 CYP26A1 PSORS1C1 SLN
NDUFC2 OR6C2 MTCH1 XKR4 ATP2C2 ZFP64 CMSS1 RS1 LRP1B ATP5MC1P5 PSMG3-AS1 PID1 MAPK3 GPI SGSM2 UCMA SLX9P1 FXYD6 NTSR1 OSR1 WNT16 TSPOAP1 DCTD ARHGEF28 UBE2M
PEX19 AGAP3 HBG1 SEMA4A MRTO4 LYRM9 CMTM1 EDARADD IMMP2L TKFC DLL3 BORCS7 NAV3 LSM4 SLA STK25 KCNG1 PTPRA RNF32 PSMD4 TPM3 ARMC10P1 EIPR1 FARP1 TIMM10
WNT10B IFT25 CEP15 SLC26A4-AS1 SMARCD3 GMFB DPCD MEIOB LSM3 MAPKAPK5-AS1 GNMT ENO1 MED24 LYZL4 PROKR2 LINC01140 NSFL1C LOC644563 COPS4 ST6GALNAC6 CD5 PRDM12 KCTD15 UFC1 SRR
IGSF22 SBF1 CCN2 PCDH17 SNCA MIR663AHG ADAMTSL3 HBG2 GXYLT2 CENPW SPAG7 RPL39L MED16 CFAP58 DCHS2 CD177 RNF32-DT WDR86-AS1 THRA SIRT3 UBE2Z POTEM MAGEH1 RPL31 TUBBP6
MYO16 MDH2 SFTPD GPRIN1 NUBPL PTER BCS1L TSTD1 RPA2 FGFBP3 PPM1M SLC26A4 SPANXN5 C2orf69 KRAS COG1 TMED9 PMVK CRHBP LDHA MED29 SPATA33 TENM3 PPP2R3C FGF22
DYNLT2B C11orf97 LPA SRRD AMPD2 DUSP28 ASIC2 TMEM130 GLDC VKORC1L1 MGC45800 DIO3 TBC1D14 LOC148430 ELFN2 CMTM8 CORO1A HINT1 GLP2R TCEA3 SPIN2A HPCAL4 HRAS GALNT11 SLBP
NSDHL GSG1 CNRIP1 ELAC2 DYDC2 CFAP20 MPHOSPH6 CZIB COL12A1 ARPC3 SLC16A2 PLB1 CDH13 PRPS1 B3GALT6 RAC1 TUBA1A ANKDD1A IFT22 TMSB4X HABP2 PXDN OAZ2 METTL6 CDH10
LOC729859 HTRA2 CDKN2D FLRT1 ADGRB3 ARMC10 EIF3J-DT CDO1 C8orf44 UCHL3 KRT17 USP9X OAZ1 LOC644189 UBE2MP1 INTS3 B3GNT1 LCMT1 WDR54 TUBAP2 CANX LGMN RBP4 LYRM2 TMEM9
FAM120AOS IGFBP5 SRM MAGED1 KCNMB4 TBC1D13 CHID1 GNB2 ERI3 GTF3C6 GRB2 BTBD2 PTPRF DOK6 LOC100131482 NUDT11 NKAIN2 GOLM1 C1QL3 TXN ATP2B4 C1orf50 CCNH LMO3 MAP6
FLJ40288 SEC61G PSCA TG PDGFC KLF10 MAPK8IP2 TRIM6 SLIT1 CPLX3 CHMP4A AP2M1 RPS2P32 TRAPPC2L GABRA5 LY96 DNAJC30 FADS3 CYB5D2 CHRDL2 TMSB10 MORN4 ARL3 TMEFF2 RPL31P11
IAH1 SORBS2 GAR1 TRPC6 DSCR4 KLK5 CXADR CFAP410 TMEM59L PSMG1 FKBP1B SEMA4F SNRPB2 STMN1 DNAJC2 ZNHIT3 MEIS3 DDX25 TAGLN3 ACOT12 SOHLH2 SNRPCP2 PJA1 PSMB7 ALYREF
FN3KRP PGM2L1 PTGIS LOC100289060 GBA1 FAM47E RARRES1 ATP6V1A STOML1 SNRPD2P1 ARF1 KLHDC8B ASH2L CD24 BPNT1 ANKRD30BL ZSWIM7 GPT2 HYMAI RAP1GAP EIF3C COA3 TEKT2 CCBE1 NDUFAF8
NOL9 VWCE CPNE7 DEAF1 SERTM1 RIPOR2 CELF4 TUBB NTNG2 ADSL ANGPTL1 ACOT2 CLBA1 DNAH5 ZNF449 MAP2K1 BCKDK RSPH9 PCSK5 COPS8 RASAL1 SEL1L2 PDLIM1 SPINT2 PDZRN4
YPEL1 NUDT2 SDK2 OLFML2B EFNB3 ERICH6 UBE2D2 GYPE KIAA1191 ALG1 TSKU MICOS10 KAT14 AP2S1 RNF7 LOC145783 BCR MMP16 TAF7L NMNAT3 ENTREP2 BLCAP LOC644172 NECAB2 CPLANE2
RIC8A AP3S1 CORT E2F5 CHST1 CLPSL2 SNAP47 SUMO3 C22orf23 NNAT PABPC1L NOMO1 NOL4L DIAPH3 SPIN2B BHMT LRRC56 SULF1 EIF3CL ACADL ECHS1 PNCK CDH3 BYSL

Low expression (508):
HSPB9, RAG1, CCDC69, JAK1, POLR1G, LILRB5, ALG2, INTS9, GIGYF2, ZFP3, ZNF182, GNLY, TRIM21, TRMT10A, THAP1, ALDH3A2, MIMS2, MGARP, COL4A3, SLC39A7, BRIX1, PHYH, CLIC3, BLTP3A, LONRF3,
HPX-2, TPP2, ORMDL3, RPP38, GPR146, ZNF619, PIK3CA, UPB1, ZNF558, CCDC174, NT5C2, TRIM65, SLC39A8, NPFFR1, VSIG10, CEBPZ, WDR55, ZNF879, EHMT1, ZXDB, PLA2R1, CDR1, FLT1, AJUBA, BIRC6,
IFNLR1, TMEM255B, GPAT3, DCTN4, STK26, LOC100130700, LARP4, LRRC49, PLA2G5, ABHD11, SMTN, RHOB, IL17C, GABPB1, H1-4, SP3, INTS8, GATA2, SPDYE2, LOC401777, MRC2, TBX1, ZBTB33, TRIP11, ALDH1A3,
KDM6B, MKNK2, TCHP, NEXN, EPB41, GGT8P, EIF4G2, ZCCHC10, ZNF284, ZNF165, CLEC2B, TACC3, COL6A2, LSMEM2, ZNF35, UPF2, CEBPG, FZD10, KCNK17, LRR1, LCA5, FKBP2, PRICKLE3, FOXL2, UFSP1,
TRPT1, NOB1, FAM43A, LARS1, LMNTD2, KLF2, SIAH1, NPBWR2, TUBD1, PPTC7, PAX5, NUDT8, KCNRG, ACVR1, CRMA, METTL18, DOK3, RCC1, ZNF684, SLC67A2, DENND6A, CEP85L, ORAI3, THAP10, FRAT2,
ZNF718, TES, NRDE2, ZNF385A, VTN, VMAC, GPRC5D, LEPROTL1, ZNF555, CDKN2A, LAG3, ELAPOR2, ZCCHC3, ZNF570, PKN3, RORA, PDP2, HOMEZ, HOXA7, RWDD2B, XXYLT1, C6orf47, VWA8, VAMP5, EXTL2,
CLDN9, NCAPD2, LAMA5, CCDC134, CRYBA2, DCPH1, MAGEB1, ANKMY1, SMAD6, MKLN1, WDR20, GTF2IP1, ZNF565, MTRR, METTL15, BAX, CD70, DPP9, UBE4A, PHF12, MINDY3, TDRD1, SPOUT1, ZMYM4, USP45,
COL6A1, NUDT5, NOD2, RECQL, UNKL, WARS2, LINC00997, AKT1S1, SLC16A6P1, SDC1, NEBL, SPRTN, FLJ33534, C9orf152, C4orf33, GPR84, LEMD2, RLN2, RAB9A, VAV3, AVP, CHD6, GGT3P, LINC02875, LINC00472,
ZNF333, TTC39B, ASB13, RCC2, RHPN2P1, MICALL1, MROH5, LINC00467, TMEM184A, NOP9, HSPB6, METTL4, IKBKB, ZDHHC1, ZNF195, MUSTN1, LINC00339, PAQR8, ARK2N, ZNF75A, KCNJ14, GDPD4, FAM201B, TFAM, OSM,
KCNG4, NR0B2, SOX18, USH1G, CLEC11A, HCN4, LIM2, FSCN3, SH3BP2, SASS6, NPAS4, KCNK15, GPR37L1, POLK, ZNF181, ZBTB1, ABCB7, BCL6B, UTP23, SFTPA1, FEM1C, SYT2, ZNF800, SKOR1, FHDC1,
CWC15, FAM222B, ZNF267, GATA1, ZNF792, COL4A4, GTPBP10, ZNF257, HYAL1, ITFG2, GMEB2, ABCA4, HAPSTR1, BRF1, SOX14, CNNM2, CISD2, CAVIN3, IL17RA, ACIN1, LSR, TAS2R1, RFX2, PYROXD1, LRRC45,
TRPM3, SRL, VEGFA, NTF4, CCDC121, SOX7, HIPK3, SLC16A6, POM121L12, CAVIN1, MID2, GAPDH, TFPI, HDGF, SKA2, TMF1, ZNF260, SIKE1, ABHD5, PAQR5, RLN3, H2AC16, P2RY2, PPIP5K2, TNIP1,
SLC6A6, COX4I2, PDE3A, FTSJ3, ARID1B, OTUD7B, ELMOD2, MFAP3L, COQ2, CDC42BPA, CHRNA1, ATG4A, N4BP1, NKX2-8, GALNT12, PEX12, PTGER4P2-CDK2AP2P2, NIPBL, MTERF3, SRSF1, TMEM88, R3HDML, PLA2G4E, MAGEC2, GTF2I,
ABCD2, ZBTB38, CCR10, F2RL1, SLC50A1, LIPT1, BANF1, DDX3X, TAS2R19, C20orf204, NDUFS7, ZNF616, SIX4, LOC341378, ZNF383, MOB1A, MRPS5, LINC01588, TDRD3, ZBTB5, ALG3, GPCPD1, RPS6KB2, KLF12, LOC100130100,
SLC16A4, EMILIN3, FXR1, BRAP, TET1, IRF2, PIK3C3, BHLHE41, RNF148, TPSG1, ATP6V0A2, SLC12A9, KLC4, PLEKHA8P1, TFCP2L1, XPO4, RMI1, TAF3, SZRD1, ZNF484, BMP1, CORO2B, ZNF16, STAT5B, C6orf132,
ESRRG, PATL1, CLDN3, NKAPL, KLHL11, SRD5A2, GTF2B, EBF1, ZNF252P, NFIL3, CNGA1, PAIP1, TYW1B, OR10H5, GALNT4, ACAD10, URI1, SPRY3, SLC20A2, PLA1A, LTB, DDX18, ARHGAP11A, CAAP1, MAP2K6,
JARID2, ALDH1A1, SLC35A4, LOC340085, ASIC1, C1QTNF1, FAN1, INPP5B, SLC19A2, AFAP1L1, GPR35, HSD11B2, KLHL15, F2R, SETD7, U2SURP, OR13C8, ARHGAP29, USF2, UBA3, SNX12, ZNF189, PAPOLA, ZNF132, RPRD2,
HMGXB3, GPHRB, DCXR, H1-3, LOC646513, PHF8, CALR, ABCC1, H1-2, GOLPH3, RPGR, LMO7DN, BIVM, TPTEP1, CALCOCO1, TMEM204, PAFAH1B2, RCAN1, MAGEA12, CTPS2, ZNF740, WDR70, INTS1, PPP1R3D, PIK3R3,
ZNF791, GRTP1, NCBP1, GJA4, NDNF, NFE2L2, ZSCAN9, POM121C, LINC00926, TTC14, BEND6, USP8, STYXL2, FLJ23867, GUCD1, SOST, SHROOM1, TUT7, TANK, CDR2L, ZNF510, GNRH1, QNG1, MYBL1, DENND2D,
MAP2K7, FMO1, USP44, SCN1B, ANO9, TMPPE, TNRC6A, DDX39B, OR8H2, EHBP1, NFATC2, LINC00652, MECP2, ZKSCAN3, HRC, RASSF4, TNFRSF4, TTBK2, MAPK4, ANGPTL2, ZNF816, LTN1, LIAS, ESR1, CEP44,
LIN52, IP6K2, LY6S-AS1, FGF7P6, GLRA1, CNOT1, ABL1, LINC00515
